# Pendred syndrome

Organism: Xenopus laevis
Source: Alliance of Genome Resources disease annotations
Evidence codes: IEA electronic annotation

A syndrome characterized by bilateral prelingual sensorineural hearing loss and euthyroid goiter and that has material basis in homozygous or compound heterozygous mutation in the SLC26A4 gene on chromosome 7q.

Associated genes (6):
- slc26a4.S (solute carrier family 26 member 4 gene 1 S homeolog): implicated via orthology, IEA based on SLC26A4 (Hsa)
- slc26a4.2.L (solute carrier family 26 member 4 gene 2 L homeolog): implicated via orthology, IEA based on SLC26A4 (Hsa)
- slc26a4.2.S (solute carrier family 26 member 4 gene 2 S homeolog): implicated via orthology, IEA based on SLC26A4 (Hsa)
- slc26a4.3.S (solute carrier family 26 member 4 gene 3 S homeolog): implicated via orthology, IEA based on SLC26A4 (Hsa)
- slc26a4.3.L (solute carrier family 26 member 4 gene 3 L homeolog): implicated via orthology, IEA based on SLC26A4 (Hsa)
- slc26a4.L (solute carrier family 26 member 4 gene 1 L homeolog): implicated via orthology, IEA based on SLC26A4 (Hsa)

Identifier: DOID:0060744
Synonyms: autosomal recessive sensorineural hearing impairment and goiter; congenital hypothyroidism due to dyshormonogenesis, 2B; deafness with goiter; genetic defect in thyroid hormonogenesis 2B; Goiter-deafness syndrome; PDS
Parent terms: is a autosomal recessive disease; is a familial thyroid dyshormonogenesis; is a sensorineural hearing loss; is a nodular goiter; is a syndrome
